# GO:0098798

Organism: Homo sapiens
Source: Enrichr library Jensen COMPARTMENTS
Set type: proteins located in a subcellular compartment
Resource: http://compartments.jensenlab.org/

Genes (155):
AFG3L2, ANKZF1, APOO, APOOL, ATP5F1A, ATP5F1B, ATP5F1C, ATP5F1D, ATP5F1E, ATP5F1EP2, ATP5MC1, ATP5MC2, ATP5MC3, ATP5ME, ATP5MF, ATP5MG, ATP5MGL, ATP5MJ, ATP5MK, ATP5PB, ATP5PD, ATP5PF, ATP5PO, BAX, BCKDHA,
BCKDHB, BCKDK, BCS1L, CHCHD3, CHCHD6, CLPX, COX4I1, COX4I2, COX5A, COX5B, COX6A1, COX6A2, COX7C, COX8A, COX8C, COXFA4, COXFA4L2, COXFA4L3, CYC1, DBT, DLAT, ETFB, ETFDH, FOXRED1, GRPEL1,
GRPEL2, HADHA, IMMP1L, IMMP2L, IMMT, KGD4, MCCC1, MCCC2, MCU, MCUB, MICOS13, MICU1, MICU2, MT-ATP6, MT-ATP8, MT-CO1, MT-CO2, MT-CYB, MT-ND1, MT-ND2, MT-ND3, MT-ND4, MT-ND4L, MT-ND5, NDUA7,
NDUFA1, NDUFA10, NDUFA11, NDUFA12, NDUFA13, NDUFA2, NDUFA3, NDUFA5, NDUFA6, NDUFA7, NDUFA8, NDUFA9, NDUFAB1, NDUFAF1, NDUFB10, NDUFB11, NDUFB2, NDUFB3, NDUFB4, NDUFB5, NDUFB6, NDUFB7, NDUFB8, NDUFB9, NDUFC1,
NDUFC2, NDUFS1, NDUFS2, NDUFS3, NDUFS4, NDUFS5, NDUFS6, NDUFS7, NDUFS8, NDUFV1, NDUFV2, NDUFV3, PAM16, PDK1, PDK2, PMPCB, PNPT1, POLG, SAMM50, SDHA, SDHB, SDHC, SDHD, SLC25A6, SMDT1,
SUCLG2, SUPV3L1, TIMM10, TIMM10B, TIMM13, TIMM17A, TIMM17B, TIMM21, TIMM22, TIMM23, TIMM23B, TIMM50, TIMM8B, TIMM9, TOMM20, TOMM20L, TOMM22, TOMM40, TOMM40L, TOMM5, TOMM6, TOMM7, TOMM70, UQCR10, UQCRB,
UQCRC1, UQCRC2, UQCRFS1, UQCRQ, WDR93
